kinase inhibitor activity
Sus scrofa, Gene Ontology annotations

Binds to and stops, prevents or reduces the activity of a kinase.

Identifier: GO:0019210
Parent terms: is a enzyme inhibitor activity; is a kinase regulator activity
Child terms with annotated genes: protein kinase inhibitor activity (66)
Aspect: molecular function
Evidence codes: IBA biological aspect of ancestor; IEA electronic annotation

Genes annotated directly (4):
- GCKR (glucokinase regulator): enables, IBA
- LRP6 (LDL receptor related protein 6): enables, IEA
- PPP2R5A (protein phosphatase 2 regulatory subunit B'alpha): contributes to, IEA
- RHOH (ras homolog family member H): enables, IEA

Further genes annotated to more specific terms (65):
CDKN1C, INKA1, ANKLE2, CASP3, DUS2, CDKN2A, PAK1IP1, CDKN2C, PPEF2, INCA1, PKIB, HSPB1, PKIG, PKIA, CDKN2D, HTRA2, DUSP22, MBIP, NCK1, RACK1, HEXIM1, SPRED2, KAT2B, TRIB1, PTPRB,
PRKAR1A, NPM1, PRKAR2A, ITPRIP, SPRED1, PTPRC, RAB13, CAMK2N2, SH3BP5, PRKAR2B, HYAL2, GSKIP, DEPTOR, CIB1, CEP43, PRKRIP1, ATAD3A, ANKRD42, SMCR8, CDKN1A, SPRY1, SPRY2, DNAJC3, IBTK, INKA2,
PREX1, HSPA5, PREX2, CAMK2N1, PJA2, CIT, CDKN1B, HEXIM2, SPRY3, PRKAR1B, GPRC5B, AKT1S1, RASIP1, NOLC1, RPTOR
